Organism: Sus scrofa
Source: Gene Ontology annotations
Aspect: biological process
Evidence codes: IBA biological aspect of ancestor; IEA electronic annotation; ISS sequence or structural similarity

Genes annotated directly (3):
- LMBRD1 (LMBR1 domain containing 1): involved in, IBA; IEA
- LAMTOR5 (late endosomal/lysosomal adaptor, MAPK and MTOR activator 5): involved in, ISS; IEA
- KICS2 (KICSTOR subunit 2): involved in, IBA; IEA

Genes annotated directly: involved in, IEA (10):
ATP13A2, CD81, GLMP, KPTN, MFSD1, RRAGA, RRAGC, RTN4, SH3BP4, SZT2

Further genes annotated to more specific terms (18):
IGF2R, GNPTAB, GCC2, VPS53, LAMP2, HSPA8, AP3D1, GGA3, VPS4A, LAPTM5, CLU, M6PR, SCARB2, AP4M1, VPS54, NEDD4, ZFYVE16, SNX16

GO term: protein localization to lysosome
A process in which a protein is transported to, or maintained in, a location within a lysosome.
Identifier: GO:0061462
Parent terms: is a protein localization to vacuole
Child terms with annotated genes: protein targeting to lysosome (17); neurotransmitter receptor transport, postsynaptic endosome to lysosome (1)
